# protein palmitoylation (GO:0018345)

Organism: Caenorhabditis elegans
Source: WormEnrichr library GO Biological Process AutoRIF
Set type: genes linked to the term through PubMed papers that mention both

Genes (11):
stl-1 egl-10 mec-2 rsbp-1 mec-4 F46C5.9 eat-16 cil-7 mec-10 mec-6 egl-3
